Organism: Homo sapiens
Source: ChEA3 tissue library, pancreas
Content: genes co-expressed with the factor in samples of this tissue

Co-expressed genes (300):
NSUN5P1, DIP2A, HERC2P9, CROCCP3, GTF2IP20, HEMK1, UVSSA, PI4KAP2, RRP7BP, SZT2, CLK3, RABL2A, RILPL1, FAM227A, SCAND2P, DNASE1, ELMOD3, AC024560.3, FCHSD1, HIF3A, NADSYN1, CFLAR, POLR2J2, CATSPERG, UBAP1L,
LMBR1L, ZNF37BP, AHSA2P, HINFP, LINC02210, RP3-449O17.1, DNHD1, GGA1, RGS12, PIGL, ZNF785, WASH6P, CCDC57, GATAD1, BTBD19, ATG16L2, STARD9, STRC, SCART1, NPHP3, TRIM41, GK5, ZNF385C, ING5, DNAH17,
GOLGA2P5, ECHDC2, N4BP2L2, CCNL2, LPIN3, CHFR, FBXO44, CATSPER2, ZNF83, AL354822.1, TRIM73, RP11-206L10.2, RP4-800G7.2, CHST12, HDAC6, MAP3K12, TRPV1, MRI1, MROH7, CROCC, FAM157A, JMJD7-PLA2G4B, SEC31B, CICP27, MST1,
ZNF8, SLC27A1, FAM231D, RABL2B, POLR2J3, ABCB9, RBM5, ACSF3, CPAMD8, LRIG2, KIAA1328, IL11RA, ABCD4, PROSER3, RPAP2, C5AR2, TTLL3, NEIL1, DNAH1, CIAO3, ALPK1, PLXNA3, BLOC1S6, NUTM2G, NOPCHAP1,
ODF2L, AGAP4, NPEPL1, BORCS8, ZNF224, CYP2D6, CEP89, PAPLN, AP000347.2, SLC13A4, AC017081.1, AC017081.3, NBPF9, TMEM120B, RP11-252A24.2, APBA3, WASH2P, PRSS53, TBC1D8B, ZNF500, ALOX12P2, ZNF621, MZF1, CROCCP2, STAG3,
CLUHP3, ABCC10, RAD51D, MYO15A, ZNF233, MIPOL1, ANKS3, CFAP74, ANKZF1, ZNF793, PHYKPL, TRMT9B, TRMU, TOP3B, SDHAP1, RSKR, MYO18A, LY6G5B, CCDC180, SLC35E3, LUC7L, CUL9, ZNF26, THBS3, SLC25A29,
ZNF70, SSPOP, PRSS27, CTD-3088G3.8, C2orf81, NAIP, KCNAB3, TSPOAP1, TSLIG3C, SPDYE3, GABPB2, TMEM182, GTF2IP12, GABBR1, BEAN1, EFHC1, RDH13, RP11-291L22.9, AP1G2, SFXN5, ZNF891, ZNF169, PDZD7, GTF2IRD2, TRIM52,
C4orf36, ASTN2, LTO1, USHBP1, CPT1B, SYT15, ATG4B, WDR97, CEP164, PLA2G4B, SGSM2, ACOT11, MAN2C1, RP11-583F2.1, ZNF789, ZNF814, IFT172, SPDYE16, ZNF611, APBB3, STAG3L3, LTB4R, TRPV3, MC1R, SIN3B,
CSAD, CLN3, SH3GL1P1, MORN1, CSPG4P12, SLC2A11, PABIR3, NIBAN3, AC145212.2, ZBTB48, C2orf92, CAPN3, ZNF506, SRGAP1, SCLY, ENOSF1, MYO7A, MATCAP1, ANKRD13D, TMEM198B, RECQL5, DOCK6, ZBTB8B, KCNIP2, GSTM2,
FAM193B, ACCS, AGAP6, SYTL1, RASEF, DIS3L2, OPA3, ORAI2, STAG3L2, FAM86B3P, PACS2, AFG3L1P, CCDC200, KPNA5, CTC-281F24.3, RGL3, ZNF587, ZNF665, CASP16P, RP11-274B21.2, RP11-1023L17.2, OBSCN, ZNF692, TMEM45A, PCSK7,
EGFL8, MORC4, CHKB, SNRNP70, IGHVII-30-43, TBC1D3B, RNASE10, PCED1A, ASB3, ARFGAP1, ANKMY1, MUM1, MAU2, ZNF276, ZNF445, SMG1P7, FBXL20, EXD3, AGAP5, NBPF15, FBXL2, ZNF383, SLC25A45, CICP14, BRF1,
CRYBB2P1, C15orf40, KAT2A, KHDC4, CYBC1, INTS3, GSDMB, ZSWIM8, FER1L5, TNFRSF25, CCDC30, EHMT1, HLA-DQA1, JRK, ZSCAN30, METTL21A, PLEKHM1P1, C1QTNF6, NRDE2, TSPAN10, TIMM23B, FHIP2B, ARHGAP22, PIDD1, OGG1

Transcription factor: L3MBTL1 (L3MBTL histone methyl-lysine binding protein 1)
